Organism: Xenopus laevis
Source: Gene Ontology annotations
Aspect: molecular function
Evidence codes: IEA electronic annotation

Genes annotated directly: enables, IEA (6):
abcc4.L abcc6.L abcc10.L ralbp1.S abcc1.L ralbp1.L

GO term: ABC-type glutathione S-conjugate transporter activity
Catalysis of the reaction: an S-substituted glutathione(in) + ATP + H2O = an S-substituted glutathione(out) + ADP + phosphate + H+.
Identifier: GO:0015431
Synonyms: ATP-dependent glutathione S-conjugate export pump; GS-X pump; MRP1/GS-X pump
Parent terms: is a ABC-type transporter activity; is a sulfur compound transmembrane transporter activity
